TRIM11 (Homo sapiens): relations recorded in curated interaction databases

TRIM11 interacts with ACTL6A (BioGRID) [PMID 34767673]; AGO2 (BioGRID) [PMID 34767673]; AGRN (BioGRID) [PMID 29872149]; AIM2 (BioGRID) [PMID 27498865]; ASB8 (IntAct/BioGRID) [PMID 26186194, 28514442, 33961781]; ATP6V1F (IntAct/BioGRID) [PMID 28514442, 33961781]; AXIN1 (BioGRID) [PMID 35237324]; BAG2 (BioGRID) [PMID 34767673]; BAG6 (BioGRID) [PMID 24981174]; BANP (IntAct/BioGRID) [PMID 28514442, 33961781]; BFSP2 (IntAct/BioGRID) [PMID 28514442, 33961781]; BRD4 (BioGRID) [PMID 32416067]; BTN1A1 (BioGRID) [PMID 33961781]; BTN3A3 (IntAct/BioGRID) [PMID 28514442, 33961781]; C19orf44 (IntAct/BioGRID) [PMID 28514442, 33961781]; CAMKK1 (IntAct/BioGRID) [PMID 28514442, 33961781]; CBL (BioGRID) [PMID 36470425]; CCDC77 (BioGRID) [PMID 34767673]; CCDC88C (BioGRID) [PMID 32382014]; CCL3 (BioGRID) [PMID 33961781]; CHMP4C (BioGRID) [PMID 31586073]; CLPB (IntAct/BioGRID) [PMID 28514442, 33961781]; COL18A1 (IntAct/BioGRID) [PMID 28514442, 33961781]; CREB1 (IntAct/BioGRID) [PMID 28514442]; CSNK1E (BioGRID) [PMID 34767673].
TRIM11 interacts with CUL3 (BioGRID) [PMID 35563538]; DCTN2 (BioGRID) [PMID 26186194]; DDX1 (BioGRID) [PMID 34767673]; DDX10 (BioGRID) [PMID 29581427]; DDX19B (BioGRID) [PMID 33961781]; DIMT1 (BioGRID) [PMID 34767673]; DKC1 (BioGRID) [PMID 34767673]; DMRTB1 (IntAct/BioGRID) [PMID 28514442, 33961781]; DNAJB11 (BioGRID) [PMID 34767673]; DNAJC9 (BioGRID) [PMID 34767673]; DUSP6 (BioGRID) [PMID 31950060]; EDN3 (BioGRID) [PMID 33961781]; EFNB3 (IntAct/BioGRID) [PMID 28514442, 33961781]; EHD1 (BioGRID) [PMID 33961781]; EHD4 (IntAct/BioGRID) [PMID 28514442, 33961781]; EIF2S1 (BioGRID) [PMID 34767673]; ESR1 (BioGRID) [PMID 32599554]; FAIM (BioGRID) [PMID 33961781]; FAM9C (BioGRID) [PMID 33961781]; FBXO7 (BioGRID) [PMID 33961781]; GAR1 (BioGRID) [PMID 34767673]; GBX1 (BioGRID) [PMID 33961781]; GRWD1 (BioGRID) [PMID 34767673]; GSDMA (BioGRID) [PMID 34767673]; H1-0 (BioGRID) [PMID 34767673].
TRIM11 interacts with HMGB1 (BioGRID) [PMID 34767673]; HNRNPA0 (BioGRID) [PMID 34767673]; HNRNPH1 (BioGRID) [PMID 26760575]; HOXA5 (BioGRID) [PMID 33961781]; HOXB5 (BioGRID) [PMID 26186194, 33961781]; HP1BP3 (BioGRID) [PMID 34767673]; HSF1 (BioGRID) [PMID 30563406]; IPCEF1 (IntAct/BioGRID) [PMID 28514442, 33961781]; JAK1 (BioGRID) [PMID 29581427]; KANK4 (IntAct/BioGRID) [PMID 28514442, 33961781]; KDM3B (IntAct/BioGRID) [PMID 28514442, 33961781]; KDM5C (BioGRID) [PMID 36192394]; KIF2A (BioGRID) [PMID 34767673]; KPNA4 (BioGRID) [PMID 34767673]; LAMP1 (BioGRID) [PMID 34767673]; LARP7 (BioGRID) [PMID 34767673]; LINGO2 (IntAct/BioGRID) [PMID 28514442, 33961781]; LUC7L3 (BioGRID) [PMID 34767673]; LYPLA1 (IntAct/BioGRID) [PMID 28514442, 33961781]; MAGED1 (BioGRID) [PMID 29581427]; MAGED2 (BioGRID) [PMID 29581427]; MARK1 (BioGRID) [PMID 29581427]; MCL1 (IntAct/BioGRID) [PMID 26186194, 28514442, 32504673, 33961781]; MCRIP2 (BioGRID) [PMID 33961781]; MECOM (BioGRID) [PMID 23858473].
TRIM11 interacts with MED15 (IntAct/BioGRID/HPRD) [PMID 16904669, 29581427, 32382014]; MT-RNR2 (HPRD) [PMID 12670303]; MTRNR2L1 (BioGRID) [PMID 12670303]; NEUROG3 (BioGRID) [PMID 33961781]; NOP58 (BioGRID) [PMID 34767673]; NUDCD1 (IntAct) [PMID 29021621]; NUDT16L1 (BioGRID) [PMID 34767673]; NUDT9 (IntAct/BioGRID) [PMID 28514442, 33961781]; NUFIP2 (IntAct/BioGRID) [PMID 28514442, 33961781]; NUP42 (BioGRID) [PMID 33961781]; NXF3 (BioGRID) [PMID 33961781]; OGT (BioGRID) [PMID 32994395]; PABPC1L (BioGRID) [PMID 34767673]; PABPC4 (BioGRID) [PMID 34767673]; PAX6 (IntAct/HPRD) [PMID 16098226]; PCBP4 (IntAct/BioGRID) [PMID 26186194, 28514442, 33961781]; PDXDC1 (BioGRID) [PMID 33961781]; PFKFB3 (BioGRID) [PMID 34767673]; PGPEP1 (IntAct/BioGRID) [PMID 26186194, 28514442, 33961781]; PHLPP1 (BioGRID) [PMID 31719797, 34767673]; POC5 (BioGRID) [PMID 34767673]; POGK (IntAct/BioGRID) [PMID 28514442, 33961781]; PRKAB1 (IntAct/BioGRID) [PMID 28514442, 33961781]; PRKAB2 (IntAct/BioGRID) [PMID 28514442]; PRKAG1 (IntAct/BioGRID) [PMID 28514442, 33961781].
TRIM11 interacts with PROK1 (BioGRID) [PMID 33961781]; PSMC1 (BioGRID) [PMID 34767673]; PSMD1 (BioGRID) [PMID 29581427]; PSMD12 (IntAct/BioGRID) [PMID 28514442, 33961781]; PSMD2 (BioGRID) [PMID 29581427]; PSMD7 (IntAct/BioGRID) [PMID 26186194, 28514442, 33961781]; PTBP3 (BioGRID) [PMID 33961781]; PTPN11 (BioGRID) [PMID 34767673]; PTPRN2 (BioGRID) [PMID 34767673]; PTPRO (BioGRID) [PMID 34767673]; PTPRR (IntAct/BioGRID) [PMID 27432908, 27880917]; PUM1 (IntAct/BioGRID) [PMID 28514442, 33961781]; PWP1 (BioGRID) [PMID 34767673]; QKI (IntAct/BioGRID) [PMID 28514442, 33961781]; RABGAP1 (IntAct/BioGRID) [PMID 28514442, 33961781]; RABGAP1L (IntAct/BioGRID) [PMID 28514442, 33961781]; RBM47 (BioGRID) [PMID 33961781]; RBMX (BioGRID) [PMID 34767673]; RBPMS2 (IntAct/BioGRID) [PMID 28514442, 33961781]; REPS1 (IntAct/BioGRID) [PMID 28514442]; RIGI (BioGRID) [PMID 32513696]; RLF (IntAct/BioGRID) [PMID 28514442, 33961781]; RNF126 (IntAct/BioGRID) [PMID 22493164]; RPN1 (BioGRID) [PMID 29581427]; RPS6 (BioGRID) [PMID 34767673].
TRIM11 interacts with RPS6KA2 (IntAct/BioGRID) [PMID 28514442, 33961781]; RPS6KA3 (IntAct/BioGRID) [PMID 28514442, 33961781]; RSL1D1 (BioGRID) [PMID 34767673]; RSPH6A (BioGRID) [PMID 33961781]; S100A2 (BioGRID) [PMID 33961781]; S100A6 (BioGRID) [PMID 33961781]; SELENOO (IntAct/BioGRID) [PMID 28514442, 33961781]; SEPTIN10 (IntAct/BioGRID) [PMID 28514442, 33961781]; SEPTIN3 (BioGRID) [PMID 33961781]; SIGMAR1 (HPRD) [PMID 11331580]; SLC25A6 (BioGRID) [PMID 34767673]; SLPI (BioGRID) [PMID 33961781]; SMURF1 (BioGRID) [PMID 34767673]; SNRPC (BioGRID) [PMID 34767673]; SPANXN5 (BioGRID) [PMID 33961781]; SQSTM1 (BioGRID) [PMID 27498865]; STAT1 (BioGRID) [PMID 29581427]; STAT3 (BioGRID) [PMID 29581427]; STAU2 (BioGRID) [PMID 34767673]; TANC2 (BioGRID) [PMID 33961781]; TARDBP (BioGRID) [PMID 34767673]; TBCE (IntAct/BioGRID) [PMID 28514442, 33961781]; TEPSIN (IntAct/BioGRID) [PMID 32073997, 33961781]; TRIM10 (BioGRID) [PMID 26186194, 33961781]; TRIM27 (BioGRID/HPRD) [PMID 11331580].
TRIM11 interacts with TRIM28 (BioGRID) [PMID 29581427]; TRIM29 (BioGRID) [PMID 11331580]; TRIM35 (IntAct/BioGRID) [PMID 22493164]; TRIM44 (IntAct/BioGRID) [PMID 28514442, 33961781]; U2SURP (BioGRID) [PMID 34767673]; UBA1 (IntAct) [PMID 25260751]; UBB (IntAct/BioGRID) [PMID 28514442, 33961781]; UBE2D1 (BioGRID) [PMID 21143188]; UBE2D2 (BioGRID) [PMID 21143188, 36192394]; UBE2D3 (BioGRID) [PMID 21143188]; UBE2E1 (BioGRID) [PMID 21143188]; UBE2N (IntAct/BioGRID) [PMID 21143188, 25260751, 27173435]; UBE2O (IntAct/BioGRID) [PMID 28514442]; UBE2V1 (IntAct) [PMID 25260751]; USF1 (IntAct/BioGRID) [PMID 28514442, 33961781]; USP10 (BioGRID) [PMID 29581427]; USP14 (BioGRID) [PMID 29581427]; USP15 (BioGRID) [PMID 29581427]; USP7 (BioGRID) [PMID 29581427]; XAF1 (BioGRID) [PMID 33961781]; YAP1 (BioGRID) [PMID 33613102]; YTHDC1 (BioGRID) [PMID 34767673]; ZBTB44 (IntAct/BioGRID) [PMID 26186194, 28514442]; ZSCAN26 (IntAct/BioGRID) [PMID 26186194, 28514442, 33961781].